GO term: RNA polymerase I general transcription initiation factor binding
Species: Saccharomyces cerevisiae S288C
Database: Gene Ontology annotations
Description: Binding to an RNA polymerase I transcription factor, a protein required to initiate or regulate transcription by RNA polymerase I.
Identifier: GO:0001179
Parent terms: is a general transcription initiation factor binding
Aspect: molecular function
Evidence codes: IBA biological aspect of ancestor; IDA direct assay; IPI physical interaction

Genes annotated directly (4):
- SPT15 (TATA-binding protein): enables, IDA PMID:8895657; IPI with RRN6 (has input RRN6) PMID:8895657; IPI with RRN7 (has input RRN7) PMID:8895657; IPI with RRN11 (has input RRN11) PMID:8895657; 1 more
- SPT5 (transcription elongation factor SPT5): enables, IDA (has input RRN3) PMID:21467036
- RRN3 (rDNA-binding RNA polymerase I transcriptional factor): enables, IDA PMID:11032814; IPI with RRN6 (has input RRN6) PMID:11032814
- RRN6 (Rrn6p): enables, IDA PMID:11032814; IPI with RRN3 (has input RRN3) PMID:11032814; IBA
